SNORD25 (Homo sapiens): relations recorded in curated interaction databases

SNORD25 interacts with RNA18S5 (IntAct) [PMID 27184079]; TNIP2 (BioGRID) [PMID 27609421]; TRIM25 (BioGRID) [PMID 29117863].